# PD234104

Organism: Homo sapiens
Source: Probes & Drugs

Targets (5):
- DPP4 (dipeptidyl peptidase 4): biochemical pActivity 7.36
- DPP7 (dipeptidyl peptidase 7): biochemical pActivity 5.38
- DPP8 (dipeptidyl peptidase 8): biochemical pActivity 5.46
- DPP9 (dipeptidyl peptidase 9): biochemical pActivity 5.03
- FAP (fibroblast activation protein alpha): biochemical pActivity 5.85
